polyol biosynthetic process
Drosophila melanogaster, Gene Ontology annotations

The chemical reactions and pathways resulting in the formation of a polyol, any alcohol containing three or more hydroxyl groups attached to saturated carbon atoms.

Identifier: GO:0046173
Synonyms: polyhydric alcohol biosynthetic process; polyol anabolism; polyol biosynthesis; polyol formation; polyol synthesis
Parent terms: is a polyol metabolic process; is a alcohol biosynthetic process
Child terms with annotated genes: inositol biosynthetic process (8); alditol biosynthetic process (5); inositol phosphate biosynthetic process (6); diol biosynthetic process (13)
Aspect: biological process
Evidence codes: IMP mutant phenotype

Genes annotated directly (1):
- Akr1B (Aldo-keto reductase 1B): involved in, IMP PMID:31350199

Further genes annotated to more specific terms (31):
Inos Pepck1 IP3K2 Sk2 Mulk Ip6k Dhpr Pu Ipk2 CG15743 lace pr CG34194 l(1)G0196 Pcd CG9389 CG17028 CDase CG12116 CG17027 Spt-I Sptr CG9391 IP3K1 Sk1
CG17029 CG5567 CG10638 Pepck2 CG17026 Ipk1
